Prominent metopic ridge
Homo sapiens, DisGeNET, all sources

UMLS: C1857949
Class: Finding

Score 0.3 or more (1):
ZNF462

Score 0.1 to 0.3 (38):
ACTB ACTG1 ADSL CDC6 CDKN1C ERCC1 ERCC2 ERCC5 ERCC6 FOXG1 GCK H3-3A HNRNPU IGF2 INS PDX1 KCNJ11 KCNQ1 NOTCH3 PLAGL1 PPP2R1A SC5D STAT3 ABCC8 TWIST1
KDM5B KCNQ1OT1 RTTN INTU ERMARD KLHL7 SMG9 HYMAI ADAMTSL1 ASXL1 H19 ZFP57 H19-ICR
